Osteoarthropathy
Homo sapiens, Harmonizome dataset DisGeNET Gene-Disease Associations

Link: https://www.disgenet.org/browser/0/1/0/C0029411
Set type: disease
Association: gene-disease associations curated from genetic association studies
Measurement: genetic association by data aggregation from genome-wide association and other genetic association studies

Genes (14):
BGLAP CBR1 CTNNB1 DKK1 FN1 GAST HPGD IL6 MT-CO2 PTGS2 SERPINE1 SLCO2A1 TNF TRPV4
